Term: Ewing's sarcoma cell
Species: Homo sapiens
Database: TISSUES (Jensen lab), knowledge channel; confidence from 1 to 5
Description: A malignant primary bone tumour that arises most commonly in the first three decades of life.
Identifier: BTO:0002513
Parent terms: is a sarcoma cell; is a Ewing's family tumor cell
Aspect: BrendaTissueOBO

Genes annotated directly: confidence 4, UniProtKB-RC (4):
ETAA1, USP6, MCL1, SLC44A1
